Organism: Caenorhabditis elegans
Source: Gene Ontology annotations
Aspect: biological process
Evidence codes: IMP mutant phenotype

Genes annotated directly (1):
- ral-1 (small monomeric GTPase): involved in, IMP (occurs in hypodermal cell) PMID:26459596

GO term: multivesicular body assembly
The aggregation, arrangement and bonding together of a set of components to form a multivesicular body, a type of late endosome in which regions of the limiting endosomal membrane invaginate to form internal vesicles; membrane proteins that enter the internal vesicles are sequestered from the cytoplasm.
Identifier: GO:0036258
Synonyms: multivesicular body biogenesis; MVB biogenesis; MVB formation
Parent terms: is a multivesicular body organization; is a organelle assembly
